Disease: combined oxidative phosphorylation deficiency 32
Species: Danio rerio
Database: Alliance of Genome Resources disease annotations
Description: A combined oxidative phosphorylation deficiency characterized by onset in infancy of delayed psychomotor development and developmental regression that has material basis in homozygous or compound heterozygous mutation in the MRPS34 gene on chromosome 16p13.3.
Identifier: DOID:0111492
Synonyms: COXPD32; MRPS34-RELATED CONDITION
Parent terms: is a autosomal recessive disease; is a combined oxidative phosphorylation deficiency
Evidence codes: IEA electronic annotation

Associated genes (1):
- mrps34 (mitochondrial ribosomal protein S34): implicated via orthology, IEA based on MRPS34 (Hsa)
